Neogale frenata: curated Gene Ontology annotations
Source: UniProt-GOA
Evidence codes: ISS sequence or structural similarity

mitochondrial inner membrane (cellular component, GO:0005743)
- MT-CYB (Cytochrome b): located in, ISS
